# normal cytosolic monomeric ribosome level

Organism: Schizosaccharomyces pombe
Source: PomBase single-locus phenotype annotations

A physical cellular phenotype observed in the vegetative growth phase of the life cycle in which cells contain a normal (i.e. indistinguishable from wild type) number of monomeric ribosomes (80S monosomes) in the cytosol.

Genes whose perturbation gives this phenotype (2):
- cmk2 (MAPK-activated protein kinase Cmk2): cmk2delta (deletion, Other) PMID:18065650
- srk1 (MAPK-activated protein kinase Srk1): srk1delta (deletion, Other) PMID:18065650

Identifier: FYPO:0006236
Synonyms: cytosolic monomeric ribosomes present at normal level; normal cytosolic 80S monosome level; normal cytosolic monomeric 80S ribosome level; normal cytosolic monomeric ribosome level during vegetative growth; normal level of cytosolic monomeric ribosomes
Parent terms: is a normal level of macromolecular complex
